Wdr82
Mus musculus, miEAA, miRTarBase mature

microRNAs (2):
mmu-miR-17-5p mmu-miR-30e-5p
